TECTA (Homo sapiens): relations recorded in curated interaction databases

TECTA interacts with DCAF4 (BioGRID) [PMID 30945288]; HNRNPL (BioGRID) [PMID 28611215]; NEK4 (IntAct/BioGRID) [PMID 25798074]; PGAP1 (BioGRID) [PMID 33961781]; ZBTB43 (BioGRID) [PMID 33961781]; ZIC2 (BioGRID) [PMID 33961781].